Relations of Homo sapiens CORT in curated interaction databases, through Pathway Commons

CORT interacts with AP1S2 (IntAct/BioGRID) [PMID 28514442]; B4GALT5 (BioGRID) [PMID 33961781]; BMP4 (BioGRID) [PMID 33961781]; GHSR (HPRD) [PMID 11227737]; HBD (BioGRID) [PMID 33961781]; HS3ST1 (BioGRID) [PMID 33961781]; HSPA13 (BioGRID) [PMID 33961781]; MB (IntAct/BioGRID) [PMID 28514442, 33961781]; MRGPRX2 (HPRD) [PMID 12915402]; NMU (BioGRID) [PMID 33961781]; NPW (BioGRID) [PMID 33961781]; PCDH1 (BioGRID) [PMID 33961781]; SSTR1 (BioGRID/HPRD) [PMID 9125122, 9205124]; SSTR2 (BioGRID/HPRD) [PMID 9125122]; SSTR3 (BioGRID/HPRD) [PMID 9125122]; SSTR4 (BioGRID/HPRD) [PMID 9125122]; SSTR5 (BioGRID/HPRD) [PMID 9125122, 9205124]; TMEM59 (BioGRID) [PMID 33961781]; TMEM59L (BioGRID) [PMID 33961781]; TNFSF9 (BioGRID) [PMID 33961781].